Relations of Homo sapiens CETN2 in curated interaction databases, through Pathway Commons

CETN2 interacts with AGAP3 (BioGRID) [PMID 33961781]; AP2S1 (IntAct/BioGRID) [PMID 26638075]; APLF (IntAct/BioGRID) [PMID 26186194, 28514442, 33961781]; ARSA (IntAct/BioGRID) [PMID 21988832]; ATG14 (IntAct/BioGRID) [PMID 28514442, 33961781]; BAP1 (BioGRID) [PMID 35446349]; BCAR1 (IntAct) [PMID 28007913]; BCKDK (IntAct/BioGRID) [PMID 26186194, 28514442, 32707033, 33961781]; BRD4 (BioGRID) [PMID 32416067]; BTF3 (IntAct/BioGRID) [PMID 26638075]; CALM1 (BioGRID) [PMID 35271311]; CALM2 (BioGRID) [PMID 35271311]; CALM3 (BioGRID) [PMID 35271311]; CCDC127 (BioGRID) [PMID 33961781]; CCDC88A (IntAct/BioGRID) [PMID 26496610]; CCHCR1 (BioGRID) [PMID 35271311]; CCNH (BioGRID) [PMID 35271311]; CCP110 (IntAct) [PMID 16760425, 35709258]; CCT2 (IntAct/BioGRID) [PMID 26638075]; CCT3 (IntAct/BioGRID) [PMID 26638075]; CCT4 (IntAct/BioGRID) [PMID 26638075]; CCT5 (IntAct/BioGRID) [PMID 26638075]; CCT6A (IntAct/BioGRID) [PMID 26638075]; CCT7 (IntAct/BioGRID) [PMID 26638075]; CDC7 (BioGRID) [PMID 35271311].
CETN2 interacts with CDCA5 (BioGRID) [PMID 22939629]; CDK5RAP2 (IntAct) [PMID 35709258]; CDK7 (BioGRID) [PMID 35271311]; CEP63 (IntAct) [PMID 35709258]; CETN1 (IntAct/BioGRID) [PMID 28514442, 33961781]; CETN3 (BioGRID) [PMID 35271311]; CFTR (IntAct) [PMID 36012204]; CIAO2B (BioGRID) [PMID 23891004]; COPB2 (IntAct/BioGRID) [PMID 26638075]; CRY1 (IntAct) [PMID 23133559]; CTR9 (IntAct/BioGRID) [PMID 26496610]; CUL3 (BioGRID) [PMID 35563538]; DCAF12L2 (IntAct/BioGRID) [PMID 28514442, 33961781]; DCAF6 (BioGRID) [PMID 36688959]; DEPDC1B (IntAct/BioGRID) [PMID 26638075]; DNAH14 (IntAct/BioGRID) [PMID 26186194, 28514442, 33961781]; DNHD1 (BioGRID) [PMID 33961781]; DOT1L (BioGRID) [PMID 35850772]; DVL1 (IntAct/BioGRID) [PMID 26638075]; EFCAB11 (BioGRID) [PMID 33961781]; EIF4A2 (BioGRID) [PMID 26344197]; ERCC2 (BioGRID) [PMID 35271311]; ERCC3 (BioGRID) [PMID 35271311]; ESR1 (IntAct/BioGRID) [PMID 31527615]; FAS (BioGRID) [PMID 34917906].
CETN2 interacts with FBXL13 (IntAct/BioGRID) [PMID 24035498, 28514442, 29348145, 33961781]; FBXO16 (BioGRID) [PMID 33961781]; FGF4 (BioGRID) [PMID 33961781]; FTL (BioGRID) [PMID 33961781]; GTF2H1 (BioGRID) [PMID 35271311]; GTF2H3 (BioGRID) [PMID 35271311]; GTF2H4 (BioGRID) [PMID 35271311]; GTF2H5 (BioGRID) [PMID 35271311]; H1-4 (BioGRID) [PMID 35831314]; H2AB2 (BioGRID) [PMID 33961781]; H2AB3 (BioGRID) [PMID 33961781]; H2AC11 (BioGRID) [PMID 33961781]; H2AC13 (BioGRID) [PMID 33961781]; H2AC15 (BioGRID) [PMID 33961781]; H2AC16 (BioGRID) [PMID 33961781]; H2AC17 (BioGRID) [PMID 33961781]; H2AC18 (BioGRID) [PMID 33961781]; H2AC19 (BioGRID) [PMID 33961781]; H2AC20 (BioGRID) [PMID 33961781]; H2AC4 (BioGRID) [PMID 27248496, 33961781]; H2AC8 (BioGRID) [PMID 27248496, 33961781]; H2AX (IntAct/BioGRID) [PMID 28514442, 33961781]; H2BC1 (IntAct/BioGRID) [PMID 26186194, 28514442, 33961781]; H2BC10 (BioGRID) [PMID 33961781]; H2BC3 (BioGRID) [PMID 27248496].
CETN2 interacts with H2BC4 (BioGRID) [PMID 33961781]; H2BC6 (BioGRID) [PMID 33961781]; H2BC7 (BioGRID) [PMID 33961781]; H2BC8 (BioGRID) [PMID 33961781]; H3C1 (BioGRID) [PMID 33961781]; H3C10 (BioGRID) [PMID 33961781]; H3C11 (BioGRID) [PMID 33961781]; H3C12 (BioGRID) [PMID 33961781]; H3C2 (BioGRID) [PMID 33961781]; H3C3 (BioGRID) [PMID 33961781]; H3C4 (BioGRID) [PMID 33961781]; H3C6 (BioGRID) [PMID 33961781]; H3C7 (BioGRID) [PMID 33961781]; H3C8 (BioGRID) [PMID 33961781]; H4C1 (BioGRID) [PMID 27248496, 30804502]; H4C11 (BioGRID) [PMID 27248496, 30804502]; H4C12 (BioGRID) [PMID 27248496, 30804502]; H4C13 (BioGRID) [PMID 27248496, 30804502]; H4C14 (BioGRID) [PMID 27248496, 30804502]; H4C15 (BioGRID) [PMID 27248496, 30804502]; H4C16 (BioGRID) [PMID 27248496, 30804502]; H4C2 (BioGRID) [PMID 27248496, 30804502]; H4C3 (BioGRID) [PMID 27248496, 30804502]; H4C4 (BioGRID) [PMID 27248496, 30804502]; H4C5 (BioGRID) [PMID 27248496, 30804502].
CETN2 interacts with H4C6 (BioGRID) [PMID 27248496, 30804502]; H4C8 (BioGRID) [PMID 27248496, 30804502]; H4C9 (BioGRID) [PMID 27248496, 30804502]; HNF4A (BIND) [PMID 14988562]; HNRNPD (IntAct/BioGRID) [PMID 26496610]; HTT (IntAct/BioGRID) [PMID 25959826, 32814053]; IL6R (IntAct/BioGRID) [PMID 28514442, 33961781]; IMPDH2 (BioGRID) [PMID 26344197]; KIF11 (IntAct/BioGRID) [PMID 26496610]; LRRC2 (IntAct/BioGRID) [PMID 26638075]; LRRC39 (IntAct/BioGRID) [PMID 26186194, 28514442, 33961781]; MACROD1 (IntAct/BioGRID) [PMID 28514442, 33961781]; MACROH2A1 (BioGRID) [PMID 28242625]; MEN1 (BioGRID) [PMID 35850772]; MIS18A (IntAct/BioGRID) [PMID 26638075]; MNAT1 (BioGRID) [PMID 35271311]; MYC (BioGRID) [PMID 35013218, 36424410]; NAA40 (BioGRID) [PMID 22939629]; NUP133 (BioGRID) [PMID 18172010]; NUP153 (BioGRID) [PMID 18172010]; NUP160 (BioGRID) [PMID 18172010]; NUP37 (BioGRID) [PMID 18172010]; NUP43 (BioGRID) [PMID 18172010]; NUP85 (BioGRID) [PMID 18172010]; PARP1 (BioGRID) [PMID 24140708, 35271311].
CETN2 interacts with PDCD5 (IntAct/BioGRID) [PMID 26638075]; PIPSL (BioGRID) [PMID 33961781]; PITHD1 (BioGRID) [PMID 26344197]; PKN2 (IntAct/BioGRID) [PMID 26638075, 35271311]; PNMA2 (BioGRID) [PMID 33961781]; PNMA5 (IntAct/BioGRID) [PMID 25416956]; POC5 (IntAct/BioGRID) [PMID 25416956, 26638075, 28514442, 29892012, 31515488, 32296183 and 3 more]; POLB (BioGRID) [PMID 26186194, 33961781]; POU5F1 (BioGRID) [PMID 21962512]; PPP1R13L (HPRD) [PMID 16760425]; PRMT6 (IntAct/BioGRID) [PMID 21988832]; RAD23A (BioGRID) [PMID 35271311]; RAD23B (IntAct/BioGRID) [PMID 21962512, 26638075, 27880911, 35271311]; RAF1 (BioGRID) [PMID 36244648]; RNF146 (IntAct/BioGRID) [PMID 26186194, 28514442, 33961781]; RPA2 (IntAct/BioGRID) [PMID 26186194, 28514442, 33961781]; RYBP (IntAct/BioGRID) [PMID 34316702]; SFI1 (IntAct/BioGRID/HPRD) [PMID 14504268, 16956364, 35271311]; SGSM1 (IntAct/BioGRID) [PMID 25416956, 32296183, 33961781, 35271311]; SHLD2 (BioGRID) [PMID 30154076]; SPART (IntAct/BioGRID) [PMID 26638075]; SQSTM1 (BioGRID) [PMID 30581152]; STAU1 (BioGRID) [PMID 36232890]; TCP1 (IntAct/BioGRID) [PMID 26638075]; TRIM67 (BioGRID) [PMID 36215168].
CETN2 interacts with TSNAX (IntAct/BioGRID) [PMID 26496610]; TTF2 (IntAct/BioGRID) [PMID 26638075]; UBA6 (BioGRID) [PMID 35831314]; USP39 (BioGRID) [PMID 22939629]; USP44 (IntAct/BioGRID) [PMID 19615732, 27880911, 28514442, 32076268, 33961781]; USP49 (IntAct/BioGRID) [PMID 19615732, 33961781]; WDR76 (BioGRID) [PMID 27248496, 31353912]; XIRP1 (BioGRID) [PMID 33961781]; XPC (IntAct/BioGRID/HPRD) [PMID 11279143, 17154534, 21962512, 22939629, 26638075, 27880911 and 7 more]; ZC3H15 (IntAct/BioGRID) [PMID 26638075]; ZRANB1 (BioGRID) [PMID 35944360].
CETN2 is in a complex with ENY2 (IntAct) [PMID 3378895, 14681455, 22307388]; MCM3AP (IntAct) [PMID 3378895, 14681455, 22307388]; PCID2 (IntAct) [PMID 3378895, 14681455, 22307388]; RAD23A (IntAct) [PMID 14681455, 16627479, 21962512, 33184426, 34731255]; RAD23B (IntAct) [PMID 14681455, 16627479, 21962512, 33184426, 34731255]; SEM1 (IntAct) [PMID 3378895, 14681455, 22307388]; XPC (IntAct) [PMID 14681455, 16627479, 21962512, 33184426, 34731255].